Organism: Homo sapiens
Source: miEAA, NPInter mature

microRNAs (14):
- hsa-miR-217-5p
- hsa-miR-1306-3p
- hsa-miR-5688
- hsa-miR-3064-3p
- hsa-miR-135b-5p
- hsa-miR-382-5p
- hsa-miR-455-3p
- hsa-miR-6504-3p
- hsa-miR-140-3p
- hsa-miR-495-3p
- hsa-miR-218-1-3p
- hsa-miR-520c-3p
- hsa-miR-186-3p
- hsa-miR-520b-3p

microRNA set: NONHSAG055099
